# Carcass

Organism: Homo sapiens
Source: Enrichr library Jensen TISSUES
Set type: genes or proteins expressed in a tissue or cell type
Resource: http://tissues.jensenlab.org/

Genes (26):
- AFF4 (ALF transcription elongation factor 4)
- C14orf180 (chromosome 14 open reading frame 180)
- CAST (calpastatin)
- CFL1 (cofilin 1)
- CREG1 (cellular repressor of E1A stimulated genes 1)
- CTBP2 (C-terminal binding protein 2)
- CWC22 (CWC22 spliceosome associated protein)
- ERAS (ES cell expressed Ras)
- GSTO1 (glutathione S-transferase omega 1)
- HLA-A (major histocompatibility complex, class I, A)
- HLA-B (major histocompatibility complex, class I, B)
- INS (insulin)
- IVD (isovaleryl-CoA dehydrogenase)
- KLHDC2 (kelch domain containing 2)
- LAX1 (lymphocyte transmembrane adaptor 1)
- MB (myoglobin)
- MSLNL (mesothelin like)
- NOTCH1 (notch receptor 1)
- PIWIL2 (piwi like RNA-mediated gene silencing 2)
- RAB34 (RAB34, member RAS oncogene family)
- RDH11 (retinol dehydrogenase 11)
- RNF217-AS1 (RNF217 antisense RNA 1)
- RPL34 (ribosomal protein L34)
- SUMF2 (sulfatase modifying factor 2)
- TWIST1 (twist family bHLH transcription factor 1)
- TYR (tyrosinase)
